Organism: Sus scrofa
Source: Gene Ontology annotations
Aspect: biological process
Evidence codes: IEA electronic annotation

Genes annotated directly (1):
- VPS28 (VPS28 subunit of ESCRT-I): involved in, IEA

GO term: positive regulation of ubiquitin-dependent endocytosis
Any process that activates or increases the frequency, rate or extent of ubiquitin-dependent endocytosis.
Identifier: GO:2000397
Synonyms: positive regulation of ubiquitin-mediated endocytosis
Parent terms: is a positive regulation of endocytosis; is a positive regulation of protein transport; is a regulation of ubiquitin-dependent endocytosis
Regulates: positively regulates ubiquitin-dependent endocytosis
